Organism: Canis lupus familiaris
Source: Gene Ontology annotations
Aspect: biological process
Evidence codes: IEA electronic annotation

Genes annotated directly (1):
- NPY2R (neuropeptide Y receptor Y2): involved in, IEA

Further genes annotated to more specific terms (15):
KCNJ11, CRHBP, CHGA, SRRM3, ADRA2A, CRH, FFAR4, GHRL, IRS1, SIRT4, FAM3D, PIM3, KCNB1, LEP, KLF7

GO term: negative regulation of peptide secretion
Any process that stops, prevents, or reduces the frequency, rate, or extent of peptide secretion.
Identifier: GO:0002792
Synonyms: down regulation of peptide secretion; down-regulation of peptide secretion; downregulation of peptide secretion
Parent terms: is a regulation of peptide secretion; is a negative regulation of secretion
Regulates: negatively regulates peptide secretion
Child terms with annotated genes: negative regulation of peptide hormone secretion (15)
